microRNA set: B cell differentiation (GO:0030183)
Species: Mus musculus
Database: miEAA, GO Annotations indirect mature

microRNAs (118):
- mmu-let-7b-5p
- mmu-miR-103-3p
- mmu-miR-10a-5p
- mmu-miR-10b-5p
- mmu-miR-1187
- mmu-miR-1195
- mmu-miR-124-3p
- mmu-miR-127-3p
- mmu-miR-129-5p
- mmu-miR-132-3p
- mmu-miR-133a-5p
- mmu-miR-135a-2-3p
- mmu-miR-137-3p
- mmu-miR-149-5p
- mmu-miR-150-5p
- mmu-miR-155-5p
- mmu-miR-15a-5p
- mmu-miR-16-5p
- mmu-miR-17-5p
- mmu-miR-181a-5p
- mmu-miR-182-5p
- mmu-miR-1894-5p
- mmu-miR-1897-5p
- mmu-miR-1904
- mmu-miR-193b-3p
- mmu-miR-195a-5p
- mmu-miR-1b-3p
- mmu-miR-204-5p
- mmu-miR-205-5p
- mmu-miR-206-3p
- mmu-miR-208a-5p
- mmu-miR-20a-5p
- mmu-miR-210-3p
- mmu-miR-214-3p
- mmu-miR-21a-5p
- mmu-miR-221-3p
- mmu-miR-222-3p
- mmu-miR-223-3p
- mmu-miR-26a-5p
- mmu-miR-27a-3p
- mmu-miR-2861
- mmu-miR-290a-5p
- mmu-miR-292a-5p
- mmu-miR-297a-5p
- mmu-miR-29c-3p
- mmu-miR-301b-3p
- mmu-miR-3074-5p
- mmu-miR-3082-5p
- mmu-miR-3084-3p
- mmu-miR-3089-5p
- mmu-miR-3095-5p
- mmu-miR-3098-3p
- mmu-miR-30e-5p
- mmu-miR-31-5p
- mmu-miR-3105-3p
- mmu-miR-324-3p
- mmu-miR-329-3p
- mmu-miR-335-5p
- mmu-miR-339-5p
- mmu-miR-340-5p
- mmu-miR-342-3p
- mmu-miR-344d-3p
- mmu-miR-344e-3p
- mmu-miR-3470b
- mmu-miR-3473c
- mmu-miR-34a-5p
- mmu-miR-34b-5p
- mmu-miR-34c-5p
- mmu-miR-3572-3p
- mmu-miR-362-3p
- mmu-miR-362-5p
- mmu-miR-375-3p
- mmu-miR-377-3p
- mmu-miR-381-3p
- mmu-miR-3971
- mmu-miR-410-3p
- mmu-miR-425-5p
- mmu-miR-429-3p
- mmu-miR-449a-5p
- mmu-miR-466a-5p
- mmu-miR-466d-5p
- mmu-miR-466e-5p
- mmu-miR-466f
- mmu-miR-466f-3p
- mmu-miR-466i-3p
- mmu-miR-466i-5p
- mmu-miR-466k
- mmu-miR-466l-3p
- mmu-miR-466l-5p
- mmu-miR-466m-3p
- mmu-miR-466o-3p
- mmu-miR-466p-5p
- mmu-miR-467f
- mmu-miR-495-3p
- mmu-miR-497a-5p
- mmu-miR-503-5p
- mmu-miR-5098
- mmu-miR-5129-5p
- mmu-miR-532-3p
- mmu-miR-539-3p
- mmu-miR-582-5p
- mmu-miR-590-3p
- mmu-miR-665-3p
- mmu-miR-669f-3p
- mmu-miR-669m-3p
- mmu-miR-670-5p
- mmu-miR-692
- mmu-miR-696
- mmu-miR-705
- mmu-miR-706
- mmu-miR-712-5p
- mmu-miR-7a-5p
- mmu-miR-7b-5p
- mmu-miR-804
- mmu-miR-873a-5p
- mmu-miR-9-5p
- mmu-miR-92a-3p
- mmu-miR-96-5p
